# 'de novo' CTP biosynthetic process

Organism: Mus musculus
Source: Gene Ontology annotations
Aspect: biological process
Evidence codes: IDA direct assay; IEA electronic annotation; IMP mutant phenotype; ISO sequence orthology

The chemical reactions and pathways resulting in the formation of cytidine 5'-triphosphate (CTP) from simpler components.

Genes annotated directly (6):
- Cmpk1 (cytidine/uridine monophosphate kinase 1): involved in, ISO PMID:26824416
- Ctps2 (cytidine 5'-triphosphate synthase 2): involved in, IEA
- Cad (carbamoyl-phosphate synthetase 2, aspartate transcarbamylase, and dihydroorotase): involved in, IMP PMID:33771897; ISO PMID:25678555
- Umps (uridine monophosphate synthetase): involved in, IDA PMID:2419341; IMP PMID:6154574
- Dhodh (dihydroorotate dehydrogenase): involved in, IMP PMID:30449682; IMP PMID:6249586
- Ctps1 (cytidine 5'-triphosphate synthase 1): involved in, IEA

Identifier: GO:0044210
Synonyms: 'de novo' cytidine 5'-triphosphate biosynthetic process
Parent terms: is a CTP biosynthetic process
